# otic placode

Organism: Mus musculus
Source: Alliance of Genome Resources curated wild-type expression
Aspect: anatomical structure

Genes expressed here (73):
- Acvr1 (activin A receptor, type 1): (TS14, immunohistochemistry) PMID:10704880
- Akr1a1 (aldo-keto reductase family 1, member A1): (TS14, RNA in situ) PMID:10842086
- Apcdd1 (adenomatosis polyposis coli down-regulated 1): (TS13, RNA in situ) PMID:15465500
- Ascl1 (achaete-scute family bHLH transcription factor 1): (TS14, RT-PCR) PMID:32246510
- Bmp7 (bone morphogenetic protein 7): (TS14, knock-in reporter) PMID:17936743; (TS12, RNA in situ) PMID:19393343
- Bmpr1b (bone morphogenetic protein receptor, type 1B): (TS13, RNA in situ) PMID:19393343
- Ccnd1 (cyclin D1): (TS13, immunohistochemistry) PMID:34124068
- Cdh1 (cadherin 1): (TS13, RNA in situ) PMID:12761851
- Cldn4 (claudin 4): (TS13, RNA in situ) PMID:18973680
- Col2a1 (collagen, type II, alpha 1): (TS13, RNA in situ) PMID:9119111
- Crabp1 (cellular retinoic acid binding protein I): (TS12, RNA in situ) PMID:1333403
- Crabp2 (cellular retinoic acid binding protein II): (TS12, RNA in situ) PMID:1333403
- Ctnnb1 (catenin beta 1): (TS14, immunohistochemistry) PMID:16452098
- Dact2 (dishevelled-binding antagonist of beta-catenin 2): (TS14, RNA in situ) PMID:16881060
- Dlg1 (discs large MAGUK scaffold protein 1): (TS13, knock-in reporter) PMID:11238884
- Dll1 (delta like canonical Notch ligand 1): (TS14, RNA in situ) PMID:9539122
- Dlx3 (distal-less homeobox 3): (TS13, RNA in situ) PMID:11069141
- Dlx5 (distal-less homeobox 5): (TS14, RNA in situ) PMID:16452098; (TS14, RNA in situ) PMID:34124068; 9 more
- Dlx6 (distal-less homeobox 6): (TS14, RNA in situ) PMID:7907794; (TS13, RNA in situ) PMID:11069141
- Eftud2 (elongation factor Tu GTP binding domain containing 2): (TS13, RNA in situ) PMID:31276534
- Epha4 (Eph receptor A4): (TS13, RNA in situ) PMID:1295734; (TS14, RNA in situ) PMID:1295734
- Etl4 (enhancer trap locus 4): (TS14, RNA in situ) PMID:26678520
- Eya1 (EYA transcriptional coactivator and phosphatase 1): (TS14, knock-in reporter) PMID:22513373; (TS14, knock-in reporter) PMID:18678597; 2 more
- Fgf10 (fibroblast growth factor 10): (TS14, RNA in situ) PMID:23220102
- Fgf15 (fibroblast growth factor 15): (TS13, RNA in situ) PMID:12915315
- Fgf16 (fibroblast growth factor 16): (TS13, RNA in situ) PMID:14517998; (TS14, RNA in situ) PMID:14517998
- Fgf3 (fibroblast growth factor 3): (TS14, RNA in situ) PMID:14623822; (TS14, RNA in situ) PMID:8631508; 1 more
- Fgf4 (fibroblast growth factor 4): (TS13, RNA in situ) PMID:14517998
- Fgfr1 (fibroblast growth factor receptor 1): (TS12, RNA in situ) PMID:12810586
- Fgfr2 (fibroblast growth factor receptor 2): (TS13, RNA in situ) PMID:12810586
- Fgfr3 (fibroblast growth factor receptor 3): (TS14, RNA in situ) PMID:14517998
- Firre (functional intergenic repeating RNA element): (TS14, RNA in situ) PMID:31723143
- Flrt3 (fibronectin leucine rich transmembrane protein 3): (TS13, knock-in reporter) PMID:18448090
- Fzd1 (frizzled class receptor 1): (TS13, RNA in situ) PMID:20171206
- Fzd8 (frizzled class receptor 8): (TS13, RNA in situ) PMID:20171206
- Gata3 (GATA binding protein 3): (TS12, immunohistochemistry) PMID:11793341; (TS14, RNA in situ) PMID:23220102; 2 more
- Gja1 (gap junction protein, alpha 1): (TS14, immunohistochemistry) PMID:1315676
- Glis3 (GLIS family zinc finger 3): (TS14, RNA in situ) PMID:14500813
- Gpx4 (glutathione peroxidase 4): (TS13, RNA in situ) PMID:16458079
- Hmga2 (high mobility group AT-hook 2): (TS14, RT-PCR) PMID:32246510
- Hmx3 (H6 homeobox 3): (TS14, RNA in situ) PMID:8541222; (TS13, knock-in reporter) PMID:9435283; 1 more
- Itga4 (integrin alpha 4): (TS14, RNA in situ) PMID:11118892; (TS14, immunohistochemistry) PMID:11118892
- Lef1 (lymphoid enhancer binding factor 1): (TS14, immunohistochemistry) PMID:16892173
- Lfng (LFNG O-fucosylpeptide 3-beta-N-acetylglucosaminyltransferase): (TS14, RNA in situ) PMID:34124068
- Lin28a (lin-28 homolog A): (TS14, RT-PCR) PMID:32246510
- Lmo4 (LIM domain only 4): (TS13, RNA in situ) PMID:16597514
- Lmx1a (LIM homeobox transcription factor 1 alpha): (TS13, RNA in situ) PMID:12351192
- Lrrtm1 (leucine rich repeat transmembrane neuronal 1): (TS14, RNA in situ) PMID:16860615
- Mab21l2 (mab-21-like 2): (TS13, RNA in situ) PMID:10495284
- Meis2 (Meis homeobox 2): (TS13, immunohistochemistry) PMID:34124068; (TS13, RNA in situ) PMID:34124068
- Mir376a (microRNA 376a): (TS14, RNA in situ) PMID:23136997
- Mir376b (microRNA 376b): (TS14, RNA in situ) PMID:23136997
- Ncam1 (neural cell adhesion molecule 1): (TS14, immunohistochemistry) PMID:8176756
- Neurod1 (neurogenic differentiation 1): (TS14, RT-PCR) PMID:32246510; (TS14, RNA in situ) PMID:9539122
- Neurog1 (neurogenin 1): (TS14, RT-PCR) PMID:32246510; (TS14, RNA in situ) PMID:9539122; 1 more
- Nhlh1 (nescient helix loop helix 1): (TS14, RNA in situ) PMID:9539122
- Notch1 (notch 1): (TS13, RNA in situ) PMID:1426644
- Ntn1 (netrin 1): (TS13, knock-in reporter) PMID:40578544
- Pax2 (paired box 2): (TS13, RNA in situ) PMID:16916509; (TS13, RNA in situ) PMID:11133159; 6 more
- Pax8 (paired box 8): (TS13, RNA in situ) PMID:18703040; (TS13, RNA in situ) PMID:12810586; 2 more
- Ran (RAN, member RAS oncogene family): (TS14, RNA in situ) PMID:11900983
- Shisa2 (shisa family member 2): (TS13, RNA in situ) PMID:16773659
- Six1 (sine oculis-related homeobox 1): (TS13, knock-in reporter) PMID:12834866; (TS14, RNA in situ) PMID:7720577; 1 more
- Slc26a9 (solute carrier family 26, member 9): (TS12, RNA in situ) PMID:32541002
- Sox10 (SRY (sex determining region Y)-box 10): (TS14, knock-in reporter) PMID:23684581
- Sox2 (SRY (sex determining region Y)-box 2): (TS13, RNA in situ) PMID:18678597; (TS14, RNA in situ) PMID:10446282; 2 more
- Sox9 (SRY (sex determining region Y)-box 9): (TS13, RNA in situ) PMID:9119111
- Tbx1 (T-box 1): (TS13, RNA in situ) PMID:15652707
- Tbx2 (T-box 2): (TS13, RNA in situ) PMID:33795231; (TS13, RNA in situ) PMID:15459098
- Tenm3 (teneurin transmembrane protein 3): (TS13, RNA in situ) PMID:12915301
- Ttll6 (tubulin tyrosine ligase-like family, member 6): (TS14, RNA in situ) PMID:14613977
- Wfdc2 (WAP four-disulfide core domain 2): (TS13, RNA in situ) PMID:18973680
- Wnt6 (WNT family member 6): (TS13, RNA in situ) PMID:16806848; (TS14, RNA in situ) PMID:18703040

Further genes annotated to more specific terms (6):
Fgf8 Fut4 Nr2f1 Nr2f2 Rbp1 Slitrk6

Identifier: EMAPA:16195
Parent terms: is a neurogenic placode; part of inner ear
Child terms with annotated genes: otic placode mesenchyme (1); otic placode epithelium (14)
